Disease: ductal carcinoma in situ
Species: Xenopus laevis
Database: Alliance of Genome Resources disease annotations
Description: A breast carcinoma in situ that is characterized by being non-invasive, not having spread outside of the duct into the surrounding breast tissue, has material basis in abnormally proliferating cells, derives from epithelial cells.
Identifier: DOID:0060074
Synonyms: DCIS; ductal breast carcinoma in situ; Intraductal Carcinoma; intraductal carcinomas; noninfiltrating intraductal carcinoma; noninfiltrating intraductal carcinomas
Parent terms: is a breast carcinoma in situ; is a Ductal Carcinoma
Child terms with annotated genes: mammary Paget's disease (2)
Evidence codes: IEA electronic annotation

Associated genes (79):
- akr1c3.L (aldo-keto reductase family 1, member C3 L homeolog): marker via orthology, IEA based on AKR1C3 (Hsa)
- anxa1.2.L (annexin A1 gene 2 L homeolog): marker via orthology, IEA based on ANXA1 (Hsa)
- anxa1.2.S (annexin A1 gene 2 S homeolog): marker via orthology, IEA based on ANXA1 (Hsa)
- anxa1.3.L (annexin A1 gene 3 L homeolog): marker via orthology, IEA based on ANXA1 (Hsa)
- anxa1.3.S (annexin A1 gene 3 S homeolog): marker via orthology, IEA based on ANXA1 (Hsa)
- anxa1.L (annexin A1 gene 1 L homeolog): marker via orthology, IEA based on ANXA1 (Hsa)
- anxa1.S (annexin A1 gene 1 S homeolog): marker via orthology, IEA based on ANXA1 (Hsa)
- ar.L (androgen receptor L homeolog): marker via orthology, IEA based on AR (Hsa)
- areg.L (Amphiregulin L homeolog): marker via orthology, IEA based on AREG (Hsa)
- areg.S (Amphiregulin S homeolog): marker via orthology, IEA based on AREG (Hsa)
- bcl2.L (B-cell CLL/lymphoma 2 L homeolog): marker via orthology, IEA based on BCL2 (Hsa)
- bcl2.S (B-cell CLL/lymphoma 2 S homeolog): marker via orthology, IEA based on BCL2 (Hsa)
- birc5.L (baculoviral IAP repeat containing 5 L homeolog): marker via orthology, IEA based on BIRC5 (Hsa)
- birc5.S (baculoviral IAP repeat containing 5 S homeolog): marker via orthology, IEA based on BIRC5 (Hsa)
- birc5l.L (baculoviral IAP repeat-containing 5 like L homeolog): marker via orthology, IEA based on BIRC5 (Hsa)
- birc5l.S (baculoviral IAP repeat-containing 5 like S homeolog): marker via orthology, IEA based on BIRC5 (Hsa)
- bnip3.L (BCL2/adenovirus E1B 19kDa interacting protein 3 L homeolog): marker via orthology, IEA based on BNIP3 (Hsa)
- bnip3.S (BCL2/adenovirus E1B 19kDa interacting protein 3 S homeolog): marker via orthology, IEA based on BNIP3 (Hsa)
- brca2.L (BRCA2, DNA repair associated L homeolog): implicated via orthology, IEA based on BRCA2 (Hsa)
- casp6.L (caspase 6 L homeolog): marker via orthology, IEA based on CASP6 (Hsa)
- ccnd1.L (cyclin D1 L homeolog): marker via orthology, IEA based on CCND1 (Hsa)
- ccnd1.S (cyclin D1 S homeolog): marker via orthology, IEA based on CCND1 (Hsa)
- ccnd2.L (cyclin D2 L homeolog): implicated via orthology, IEA based on CCND2 (Hsa)
- ccnd2.S (cyclin D2 S homeolog): implicated via orthology, IEA based on CCND2 (Hsa)
- cdkn1a.L (cyclin-dependent kinase inhibitor 1A L homeolog): marker via orthology, IEA based on CDKN1A (Hsa)
- cdkn1a.S (cyclin-dependent kinase inhibitor 1A S homeolog): marker via orthology, IEA based on CDKN1A (Hsa)
- erbb2.L (erb-b2 receptor tyrosine kinase 2 L homeolog): marker via orthology, IEA based on ERBB2 (Hsa)
- erbb2.S (erb-b2 receptor tyrosine kinase 2 S homeolog): marker via orthology, IEA based on ERBB2 (Hsa)
- erbb3.L (erb-b2 receptor tyrosine kinase 3 L homeolog): marker via orthology, IEA based on ERBB3 (Hsa)
- erbb3.S (erb-b2 receptor tyrosine kinase 3 S homeolog): marker via orthology, IEA based on ERBB3 (Hsa)
- erbb4.L (erb-b2 receptor tyrosine kinase 4 L homeolog): marker via orthology, IEA based on ERBB4 (Hsa)
- erbb4.S (erb-b2 receptor tyrosine kinase 4 S homeolog): marker via orthology, IEA based on ERBB4 (Hsa)
- flt1.L (fms-related tyrosine kinase 1 L homeolog): marker via orthology, IEA based on FLT1 (Hsa)
- flt1.S (fms-related tyrosine kinase 1 S homeolog): marker via orthology, IEA based on FLT1 (Hsa)
- fosl1.L (FOS-like antigen 1 L homeolog): marker via orthology, IEA based on FOSL1 (Hsa)
- fosl1.S (FOS-like antigen 1 S homeolog): marker via orthology, IEA based on FOSL1 (Hsa)
- hif1a.L (hypoxia inducible factor 1 subunit alpha L homeolog): marker via orthology, IEA based on HIF1A (Hsa)
- hif1a.S (hypoxia inducible factor 1 subunit alpha S homeolog): marker via orthology, IEA based on HIF1A (Hsa)
- mmp2.S (matrix metallopeptidase 2 S homeolog): marker via orthology, IEA based on MMP2 (Hsa)
- mmp9.2.L (matrix metallopeptidase 9 gene 2 L homeolog): marker via orthology, IEA based on MMP9 (Hsa)
- mmp9.2.S (matrix metallopeptidase 9 gene 2 S homeolog): marker via orthology, IEA based on MMP9 (Hsa)
- mmp9.S (matrix metallopeptidase 9 gene 1 S homeolog): marker via orthology, IEA based on MMP9 (Hsa)
- notch4.S (notch 4 S homeolog): implicated via orthology, IEA based on NOTCH4 (Hsa)
- pak2.L (p21 protein (Cdc42/Rac)-activated kinase 2 L homeolog): implicated via orthology, IEA based on PAK2 (Hsa)
- pak2.S (p21 protein (Cdc42/Rac)-activated kinase 2 S homeolog): implicated via orthology, IEA based on PAK2 (Hsa)
- pgr.L (progesterone receptor L homeolog): marker via orthology, IEA based on PGR (Hsa)
- pgr.S (progesterone receptor S homeolog): marker via orthology, IEA based on PGR (Hsa)
- prkca.L (protein kinase C, alpha L homeolog): marker via orthology, IEA based on PRKCA (Hsa)
- prkca.S (protein kinase C, alpha S homeolog): marker via orthology, IEA based on PRKCA (Hsa)
- ptges.L (prostaglandin E synthase L homeolog): marker via orthology, IEA based on PTGES (Hsa)
- ptges.S (prostaglandin E synthase S homeolog): marker via orthology, IEA based on PTGES (Hsa)
- ptgs2.L (prostaglandin-endoperoxide synthase 2 L homeolog): marker via orthology, IEA based on PTGS2 (Hsa)
- ptgs2.S (prostaglandin-endoperoxide synthase 2S homeolog): marker via orthology, IEA based on PTGS2 (Hsa)
- ptk2.L (protein tyrosine kinase 2 L homeolog): marker via orthology, IEA based on PTK2 (Hsa)
- ptk2.S (protein tyrosine kinase 2 S homeolog): marker via orthology, IEA based on PTK2 (Hsa)
- rb1.S (retinoblastoma 1 S homeolog): marker via orthology, IEA based on RB1 (Hsa)
- rela.L (RELA proto-oncogene, NF-kB subunit L homeolog): implicated via orthology, IEA based on RELA (Hsa)
- rela.S (RELA proto-oncogene, NF-kB subunit S homeolog): implicated via orthology, IEA based on RELA (Hsa)
- socs1.L (suppressor of cytokine signaling 1 L homeolog): marker via orthology, IEA based on SOCS1 (Hsa)
- socs1.S (suppressor of cytokine signaling 1 S homeolog): marker via orthology, IEA based on SOCS1 (Hsa)
- socs2.L (suppressor of cytokine signaling 2 L homeolog): marker via orthology, IEA based on SOCS2 (Hsa)
- socs2.S (suppressor of cytokine signaling 2 S homeolog): marker via orthology, IEA based on SOCS2 (Hsa)
- socs3.L (suppressor of cytokine signaling 3 L homeolog): marker via orthology, IEA based on SOCS3 (Hsa)
- socs3.S (suppressor of cytokine signaling 3 S homeolog): marker via orthology, IEA based on SOCS3 (Hsa)
- socs3l.L (suppressor of cytokine signaling 3-Like L homeolog): marker via orthology, IEA based on SOCS3 (Hsa)
- socs3l.S (suppressor of cytokine signaling 3-Like S homeolog): marker via orthology, IEA based on SOCS3 (Hsa)
- src.L (SRC proto-oncogene, non-receptor tyrosine kinase L homeolog): implicated via orthology, IEA based on SRC (Hsa)
- src.S (SRC proto-oncogene, non-receptor tyrosine kinase S homeolog): implicated via orthology, IEA based on SRC (Hsa)
- st14.L (suppression of tumorigenicity 14 L homeolog): marker via orthology, IEA based on ST14 (Hsa)
- st14.S (suppression of tumorigenicity 14 S homeolog): marker via orthology, IEA based on ST14 (Hsa)
- tert.L (telomerase reverse transcriptase L homeolog): marker via orthology, IEA based on TERT (Hsa)
- timp2.L (TIMP metallopeptidase inhibitor 2 L homeolog): marker via orthology, IEA based on TIMP2 (Hsa)
- timp2.S (TIMP metallopeptidase inhibitor 2 S homeolog): marker via orthology, IEA based on TIMP2 (Hsa)
- top2a.L (DNA topoisomerase II alpha L homeolog): marker via orthology, IEA based on TOP2A (Hsa)
- tp53.L (tumor protein p53 L homeolog): marker via orthology, IEA based on TP53 (Hsa)
- tp53.S (tumor protein p53 S homeolog): marker via orthology, IEA based on TP53 (Hsa)
- tymp.L (thymidine phosphorylase L homeolog): marker via orthology, IEA based on TYMP (Hsa)
- vegfa.L (vascular endothelial growth factor A L homeolog): marker via orthology, IEA based on VEGFA (Hsa)
- vegfa.S (vascular endothelial growth factor A S homeolog): marker via orthology, IEA based on VEGFA (Hsa)
